Organism: Drosophila melanogaster
Source: FlyBase signaling pathways

Members (5):
RasGAP1, alph, Socs36E, sl, cdi

Pathway: Negative regulators of sevenless signaling pathway (SEVL-N)
Identifier: FBgg0000942
Parent terms: subgroup of Sevenless signaling pathway (SEVL)
